Psychrobacter cryohalolentis K5: curated Gene Ontology annotations
Source: UniProt-GOA
Evidence codes: EXP inferred from experiment; IDA direct assay

4-hydroxyproline epimerase activity (molecular function, GO:0047580)
- Pcryo_1219 (4-hydroxyproline 2-epimerase): enables, EXP PMID:24980702

hydrolase activity, acting on ester bonds (molecular function, GO:0016788)
- Pcryo_0023 (AB hydrolase-1 domain-containing protein): enables, IDA PMID:22486752
